Organism: Homo sapiens
Source: Harmonizome dataset PFOCR Pathway Figure Associations 2024
Set type: pathway
Association: protein-pathway associations extracted from figures in published literature
Measurement: association by literature curation

Genes (7):
- IFIT2 (interferon induced protein with tetratricopeptide repeats 2)
- IRF1 (interferon regulatory factor 1)
- IRF2 (interferon regulatory factor 2)
- PML (PML nuclear body scaffold)
- STAT1 (signal transducer and activator of transcription 1)
- STAT2 (signal transducer and activator of transcription 2)
- TYK2 (tyrosine kinase 2)

Gene list: PMC2481274__F2
Type I Interferon: Potential Therapeutic Target for Psoriasis? (Pathway Figure Optical Character Recognition, )
Study: PMC2481274
Link: https://pfocr.wikipathways.org/figures/PMC2481274__F2.html
